Transcription factor: NFE2L1 (NFE2 like bZIP transcription factor 1)
Species: Homo sapiens
Database: ChEA3 tissue library, ovary
Content: genes co-expressed with the factor in samples of this tissue

Co-expressed genes (300):
P4HB, MAFG, UBE2Z, SUPT6H, SRXN1, SLC3A2, TRIB3, ARF3, RBCK1, SESN2, SQSTM1, PACSIN2, PANX2, ZDHHC7, INPPL1, GTPBP2, MBTPS1, SLC7A1, IGF2R, FAM168B, VAT1, ABCC1, NYAP1, OSGIN1, AP2B1,
TRIM25, AMIGO2, GLG1, DHRS13, GYS1, TOM1L2, ATXN7L3, NMT1, ATXN1L, GSTA8P, HK1, PPP2R5B, PADI1, ITGA3, SLC7A5, GCLC, DNAJB2, CERS2, CNOT12, ISY1-RAB43, GDF15, PLEKHM2, FOXE1, RP11-493L12.6, TXNRD1,
FAM3C2P, UBAP1, RAB11FIP5, TFE3, IGFBP1, ZGLP1, HYOU1, NPLOC4, YARS1, GCN1, RP11-343C2.11, QSOX1, LARP1, EWSR1, ANKRD52, SLC39A14, ATP2A2, FLYWCH1, TBC1D20, IGFN1, AC008069.2, SPTBN1, MICALL1, PTPN9, PYGB,
NFKB2, CMTM4, CLEC4E, MID1IP1, MRFAP1, KNDC1, CCAR2, EHBP1L1, BBC3, CKAP4, PI4KA, TRNP1, CCM2L, RP11-443P15.2, ZFAND3, TNIP1, FAM107B, GNB1, MYH9, ABCC3, MAP7D1, ADCY6, PGD, AMMECR1L, CYP2F2P,
TNFRSF10B, ME1, CSF1, GNA13, KPNB1, CLSTN1, IFNL3, SHB, PLCG1, SEC61A1, APP, TPRA1, RUSC2, SACK1G, OGDH, LATS2, ABHD12, HIRA, SLCO4A1, EPDR1, PRRC2B, CLDN2, CELA3A, CSNK1D, RETSAT,
YWHAG, AP3D1, OS9, GARS1, DENND5A, TMEM184B, AJUBA, MAP1LC3B, DPY19L2P5, CALM3, INHBE, AC007325.2, TTC7A, GPAT3, TRIM74, TEX261, UNC119, ICAM3, ABCB6, RP11-96C23.12, WBP2, TMEM214, TMEFF1, SLC15A4, RSAD1,
KLHDC7A, ZNF768, PFKP, KHNYN, CORO6, ALKBH5, CGB7, DNMT3B, SMAD3, RNF40, AKR1C1, BCAR1, PVR, RNF187, RTL6, RGP1, LASP1, RAP2CP1, HGS, PNMA1, ECE1, ICAM5, CETN4P, SMARCD1, NAGLU,
UBFD1, AC068134.10, HEG1, SRP68, FEZF2, FLII, ACADVL, POLG, TMEM268, SEPTIN9, USP44, DDX42, PPAN-P2RY11, GSK3A, ATF5, RP5-1028K7.3, AARS1, CBX4, NEURL3, PRPS1P2, DUSP5, IL4, LIF, SZRD1, ITGB3,
TP53I13, FLOT2, GNAI1, USP22, LRRC59, BLTP2, TTLL12, MARK2P9, SLC4A2, PPP1R3B, SORBS3, NOMO1, KCTD5, GIT1, HMGXB3, BAHD1, SLC1A4, PLEKHM1, RNF10, C2CD4C, NKX2-3, ISM2, BRSK2, ZDHHC5, TBC1D9B,
PFKFB3, ASXL1, TLN1, PLOD1, CTD-2575K13.6, SLC7A11, IL38, RTN4, KIFC3, SHMT2, GPAT4, LOC440461, RP11-309L24.4, PI4KAP2, TIMP2, MIEF1, LARP6, MEIS3P2, ATOSB, TMED7-TICAM2, CTB-60B18.22, ZBED3, APLP2, AC142525.1, FLNA,
IGLV5-52, CYB5R3, AL031664.1, XPOT, ZNF263, LONP1, TSKU, GS1-259H13.13, WASF2, MNMIP1, KCTD10, MICE, SPSB2, C8orf58, VAV2, ENO2, SLC38A10, SNX9, ZNF319, WWC2, IER3, VPS4A, NEURL1, ACLY, PHRF1,
RANBP10, TFF1, ABL1, VCP, RP11-777F6.3, KLC2, XPO6, RP11-114F3.5, NAT9, MTCL1, TRPC4AP, GPR107, KDM5C, QPRT, LEMD2, CDC42BPB, KLC1, FXR2, HMOX1, SEMA4B, PHF13, RP11-17P16.2, RP4-631H13.6, SLC26A11, IFNL1
